# BHLHA9 (basic helix-loop-helix family member a9)

Organism: Homo sapiens
Source: ChEA3 tissue library, fibroblast
Content: genes co-expressed with the factor in samples of this tissue

Co-expressed genes (300):
LARGE2, ADRA2B, RP11-392E22.3, TMEM114, SYT3, COL26A1, PRR36, LY6L, TMEM278, GPR25, SPINT1, IGSF9B, CACNG5, PRSS8, KCNK5, CYP4F22, LSR, PCDH1, KCNQ2, RP11-544M22.13, TMEFF1, CLDN6, CACNG7, GAL3ST3, GRIK5,
ZSCAN10, CGN, WNK2, KIRREL2, PRKCG, EPHA1, PTPRZ1, CYP2S1, SYNDIG1L, POU3F1, GPR139, SLC16A1, MMP25, UGT3A2, N4BP3, CDH1, KLHDC7A, PALM3, ARHGAP45, HCN4, LPCAT1, FEZF1, NXPH2, RP11-216L13.16, TAFA4,
CNMD, PRSS50, UNC5A, MFSD6L, GLDC, FGFBP3, CENPVL3, ALPL, PDZD4, CHST4, KIF26A, AP1M2, GPC2, PHC1, TMEM125, GPRIN2, ZIC2, TENT5B, KDR, FAM236A, PLPPR3, CDH3, CBLC, EPHX3, GALNT17,
CELSR3, CBX2, LRRN1, NLGN4X, GPC4, NECTIN1, IGLON5, DENND1C, ACTN3, TMEM151B, IGSF9, ERBB2, ANO9, GDPD2, FOXD3, SPTBN2, TRBV27, VANGL2, MYCN, GH2, ST14, CHGA, IGSF21, YBX2, CRYBG2,
COL9A3, SMPDL3B, FGFR4, CD24, SEMA4D, KNDC1, SEMA5B, SIT1, FAM163B, CDC42BPG, AC243734.1, EPHA8, SLC7A3, KIF21B, IGDCC3, ADCY5, SBK1, RNF44, IQGAP2, HPN, DSG2, PLA2G3, SALL2, SLC29A1, RIMS4,
LHFPL4, PNLIPRP2, CACNA2D2, JPH3, SORL1, NOTCH1, PROKR2, OPTC, GABRB3, RCOR2, CLDN7, PODXL, NKAIN1, FRAS1, HTR2C, VRTN, HSD11B2, TNFRSF8, KCNG3, JPH4, SINHCAF, CACNA1B, CRYGFP, FGFR2, F11R,
MAL2, SCGB3A2, RP11-666O2.4, PROKR1, CXADR, ENTREP2, GPC3, AKAP1, MAP7, SLC7A8, LINGO1, PCSK9, CAMKV, LRRC61, RAB11FIP4, AASS, BEND4, SSTR5, RP11-547M24.1, UNC13A, BTBD17, GRID2, NBEAL2, MEGF10, WSCD1,
PROM1, CCDC88C, IGSF8, RP11-554D14.4, SYT6, ZDHHC22, RAC3, FZD7, PFN3, IFNL4P1, PHF21B, ARHGAP4, CDK18, B4GALNT4, TJP3, SYT4, LCK, DAZL, AIF1L, VWDE, CHST8, NUP210, DDR1, RHPN1, SNRPN,
SPTSSB, PALD1, KDF1, ATP1A3, KRTCAP3, ADD2, PLEKHG4B, DNMT3B, DLGAP3, SCG3, PRSS45P, MSX2P1, WFIKKN1, CAMSAP3, HTR7, TUNAR, RP11-250H24.2, HTR1A, MYCLP1, F11, CARD11, NELL2, RASGRP2, LLGL2, HMX2,
HAS3, CHST13, TERF1, ZFP42, SEMA4C, PRMT1, SCNN1A, GPRC6A, SLC45A3, TTLL12, CBS, SEPHS1, LRIG1, CACNA1H, GRAMD1A, CARMIL2, SSTR3, P2RY1, RP11-495P10.4, B3GNT7, POLR3G, LIN28A, SEMA4B, SOX13, RTN4R,
TMC6, GPR27, SMO, NMRK2, ST6GAL1, ST6GALNAC3, LRRK1, LRATD2, TSTD1, DCAF12L1, ANKRD24, C13orf42, CRABP1, PNMA3, MEX3A, ETV4, EIF4E1B, ARVCF, GCNT2, JPH1, FBXO2, GRM4, FASN, AC018641.7, CDX4,
CELSR2, DHRS13, APELA, NIPSNAP1, EPHB4, TMBIM7P, FREM2, CERS4, RP11-554D14.2, OLFM1, FBN3, HMGCR, SYT13, USP44, TCF7L1, TDRP, VASH2, JARID2, RPS6KA1, TRIM71, COBL, SLC37A1, TRIM28, GJA1, DHCR24
